Relations of Homo sapiens APP in curated interaction databases, through Pathway Commons (part 2 of 4)

APP interacts with DYNLRB2 (BioGRID) [PMID 21832049]; DYNLT1 (BioGRID) [PMID 21832049]; DYRK1A (BioGRID) [PMID 21832049]; DYRK2 (BioGRID) [PMID 21244100, 21832049]; DZIP1L (BioGRID) [PMID 21244100, 21832049]; E2F1 (IntAct) [PMID 32814053]; E2F6 (BioGRID) [PMID 21832049]; E2F8 (BioGRID) [PMID 21832049]; EAF1 (BioGRID) [PMID 21832049]; EBF4 (BioGRID) [PMID 21832049]; EBP (IntAct/BioGRID) [PMID 21832049, 25959826, 26045787]; ECH1 (BioGRID) [PMID 21832049]; ECHDC1 (BioGRID) [PMID 21832049]; ECHDC2 (BioGRID) [PMID 21832049]; ECI1 (BioGRID) [PMID 21832049]; ECI2 (BioGRID) [PMID 21832049]; ECSIT (BioGRID) [PMID 21163940]; EDEM1 (BioGRID) [PMID 35008544]; EDN3 (BioGRID) [PMID 33961781]; EDRF1 (IntAct) [PMID 32814053]; EEF1B2 (BioGRID) [PMID 21832049]; EEF1D (BioGRID) [PMID 21244100]; EEPD1 (BioGRID) [PMID 21832049]; EFHD2 (BioGRID) [PMID 21832049]; EFS (BioGRID) [PMID 21832049].
APP interacts with EGF (BioGRID) [PMID 33009641]; EGFR (IntAct/BioGRID) [PMID 24658140, 25402006, 31980649]; EHF (BioGRID) [PMID 21244100]; EIF1 (BioGRID) [PMID 21832049]; EIF1AX (BioGRID) [PMID 21832049]; EIF2A (BioGRID) [PMID 21832049]; EIF2B2 (BioGRID) [PMID 21832049]; EIF2B5 (BioGRID) [PMID 21832049]; EIF2S2 (IntAct/BioGRID) [PMID 21244100, 21832049, 32814053]; EIF3F (BioGRID) [PMID 21832049]; EIF3G (BioGRID) [PMID 21832049]; EIF3M (BioGRID) [PMID 21832049]; EIF4E (BioGRID) [PMID 21832049]; EIF4E2 (BioGRID) [PMID 21832049]; EIF5 (BioGRID) [PMID 21832049]; EIF6 (BioGRID) [PMID 21832049]; ELF2 (BioGRID) [PMID 21832049]; ELK1 (IntAct/BioGRID) [PMID 21244100, 21832049, 32814053]; ELK3 (BioGRID) [PMID 21832049]; EMC8 (BioGRID) [PMID 21832049]; EME1 (IntAct/BioGRID) [PMID 21832049, 28514442, 33961781]; EMG1 (BioGRID) [PMID 21832049]; ENKD1 (BioGRID) [PMID 21832049]; ENO3 (BioGRID) [PMID 21832049]; ENTR1 (BioGRID) [PMID 21832049].
APP interacts with ENY2 (BioGRID) [PMID 21832049]; EOGT (BioGRID) [PMID 21832049]; EP400P1 (BioGRID) [PMID 21832049]; EPB41 (IntAct/HPRD) [PMID 16368544, 32814053]; EPB41L1 (BioGRID) [PMID 21832049]; EPB41L2 (BioGRID) [PMID 21244100, 21832049]; EPB41L4A (BioGRID) [PMID 21832049]; EPB41L5 (BioGRID) [PMID 21832049]; EPHA2 (BioGRID) [PMID 21832049]; EPHA3 (BIND); EPHB2 (BioGRID) [PMID 21113149]; EPHB4 (BioGRID) [PMID 21832049]; EPS8L2 (BioGRID) [PMID 21832049]; ERBB2 (IntAct/BioGRID) [PMID 35384245]; ERC1 (BioGRID) [PMID 21832049]; ERCC1 (BioGRID) [PMID 21244100]; ERG (BioGRID) [PMID 21832049]; ERH (BioGRID) [PMID 21832049]; ERMN (BioGRID) [PMID 21832049]; ERP44 (IntAct) [PMID 32814053]; ERVFRD-1 (BioGRID) [PMID 21832049]; ESR1 (IntAct/BioGRID) [PMID 31527615]; ESR2 (BioGRID) [PMID 29509190]; ESRRG (BioGRID) [PMID 21832049]; ETFB (BioGRID) [PMID 21832049].
APP interacts with ETFDH (BioGRID) [PMID 31536960]; ETHE1 (BioGRID) [PMID 21832049]; ETNPPL (BioGRID) [PMID 21832049]; ETS1 (BioGRID) [PMID 21832049]; ETV3 (BioGRID) [PMID 21244100, 21832049]; ETV4 (BioGRID) [PMID 21832049]; ETV5 (BioGRID) [PMID 21832049]; EVI2A (BioGRID) [PMID 21832049]; EXOC3 (BioGRID) [PMID 21832049]; EXOC6 (IntAct/BioGRID) [PMID 21163940]; EXOSC1 (BioGRID) [PMID 21832049]; EXOSC3 (BioGRID) [PMID 21832049]; EXOSC7 (BioGRID) [PMID 21832049]; F11 (IntAct/BioGRID) [PMID 28514442, 33961781]; F12 (IntAct/HPRD) [PMID 11589915, 32814053]; F2 (IntAct) [PMID 32814053]; FAAH2 (BioGRID) [PMID 21832049]; FAAP100 (BioGRID) [PMID 21832049]; FAAP24 (BioGRID) [PMID 21832049]; FADS2 (IntAct/BioGRID) [PMID 25959826]; FAM114A2 (BioGRID) [PMID 21832049]; FAM131C (BioGRID) [PMID 21832049]; FAM133B (BioGRID) [PMID 21832049]; FAM151A (BioGRID) [PMID 21832049]; FAM184A (BioGRID) [PMID 21832049].
APP interacts with FAM200A (BioGRID) [PMID 21832049]; FAM20C (IntAct) [PMID 22582013]; FAM27E3 (BioGRID) [PMID 21244100]; FAM32A (BioGRID) [PMID 21244100, 21832049]; FAM3A (BioGRID) [PMID 21832049]; FAM3B (BioGRID) [PMID 21832049]; FAM47B (BioGRID) [PMID 21832049]; FAM50A (BioGRID) [PMID 21832049]; FAM53A (BioGRID) [PMID 21832049]; FAM90A1 (BioGRID) [PMID 21832049]; FANCI (BioGRID) [PMID 21832049]; FANCM (BioGRID) [PMID 21244100, 21832049]; FBF1 (BioGRID) [PMID 21832049]; FBLN1 (IntAct/BioGRID/HPRD) [PMID 11238726, 22528093, 32814053]; FBXL2 (BioGRID) [PMID 22399757]; FBXL7 (BioGRID) [PMID 21832049]; FBXO38 (BioGRID) [PMID 21832049]; FBXW11 (BioGRID) [PMID 25515538]; FBXW9 (BioGRID) [PMID 21832049]; FCF1 (BioGRID) [PMID 21244100]; FCGR3A (BioGRID) [PMID 21832049]; FCHO1 (BioGRID) [PMID 21832049]; FDX2 (BioGRID) [PMID 21832049]; FEN1 (BioGRID) [PMID 21832049]; FERMT2 (BioGRID) [PMID 21832049].
APP interacts with FERMT3 (BioGRID) [PMID 21832049]; FES (BioGRID) [PMID 21244100]; FEZ2 (IntAct) [PMID 32814053]; FEZF2 (IntAct) [PMID 31413325, 35914814]; FGA (BioGRID) [PMID 27221710]; FGB (BioGRID) [PMID 27221710]; FGF12 (BioGRID) [PMID 21244100, 21832049]; FGF13 (BioGRID) [PMID 21244100]; FGF14 (IntAct) [PMID 32814053]; FGF16 (BioGRID) [PMID 21832049]; FGFBP2 (BioGRID) [PMID 21832049]; FGFR1 (IntAct/BioGRID) [PMID 35384245]; FGFR2 (BioGRID) [PMID 21832049]; FGG (BioGRID) [PMID 27221710]; FHIP2B (BioGRID) [PMID 21832049]; FHIT (BIND); FHL1 (IntAct) [PMID 31413325, 35914814]; FHL2 (BioGRID) [PMID 21832049]; FIBP (BioGRID) [PMID 21832049]; FIG4 (BioGRID) [PMID 26125944]; FILIP1 (BioGRID) [PMID 21244100, 21832049]; FIP1L1 (BioGRID) [PMID 21832049]; FIRRM (BioGRID) [PMID 21832049]; FITM1 (BioGRID) [PMID 21832049]; FKBP1A (IntAct/BioGRID) [PMID 21832049, 32814053].
APP interacts with FKBP5 (BioGRID) [PMID 21832049]; FKBPL (BioGRID) [PMID 21832049]; FLCN (BioGRID) [PMID 21832049]; FLNA (IntAct) [PMID 32814053]; FLOT1 (IntAct/HPRD) [PMID 16480949]; FLOT2 (IntAct/BioGRID) [PMID 21832049, 32814053]; FLRT1 (IntAct/BioGRID) [PMID 26960425]; FLRT3 (IntAct/BioGRID) [PMID 26960425]; FMNL1 (BioGRID) [PMID 21832049]; FMNL2 (BioGRID) [PMID 21832049]; FMNL3 (BioGRID) [PMID 21832049]; FN3KRP (BioGRID) [PMID 21832049]; FNDC3A (BioGRID) [PMID 21832049]; FOS (IntAct/BioGRID) [PMID 20195357]; FOXI1 (BioGRID) [PMID 21832049]; FOXJ2 (BioGRID) [PMID 21832049]; FOXS1 (BioGRID) [PMID 21832049]; FPR2 (IntAct) [PMID 32814053]; FRG1BP (BioGRID) [PMID 21832049]; FRMD6 (IntAct/BioGRID) [PMID 28514442, 33961781]; FRMD8 (BioGRID) [PMID 21832049]; FSD1L (BioGRID) [PMID 21832049]; FSIP1 (BioGRID) [PMID 21832049]; FTSJ1 (BioGRID) [PMID 21832049]; FUBP3 (BioGRID) [PMID 21832049].
APP interacts with FUCA1 (BioGRID) [PMID 21832049]; FURIN (IntAct) [PMID 32814053]; FYCO1 (BioGRID) [PMID 21832049]; FYN (IntAct) [PMID 32814053]; FYTTD1 (BioGRID) [PMID 33961781]; G3BP1 (BioGRID) [PMID 21832049]; GABARAPL2 (BioGRID) [PMID 21832049]; GABPA (BioGRID) [PMID 21832049]; GABRA4 (BioGRID) [PMID 21244100, 21832049]; GADD45G (BioGRID) [PMID 21832049]; GADD45GIP1 (BioGRID) [PMID 21832049]; GAGE1 (BioGRID) [PMID 21832049]; GAK (BioGRID) [PMID 21832049]; GAL3ST1 (BioGRID) [PMID 21832049]; GALE (BioGRID) [PMID 21832049]; GALK1 (BioGRID) [PMID 21832049]; GALNT12 (BioGRID) [PMID 21832049]; GAP43 (BIND/IntAct) [PMID 30664241]; GAPDH (IntAct/BioGRID/HPRD) [PMID 8473906, 21244100, 21832049, 32814053]; GAPDHS (BioGRID) [PMID 21832049]; GAS2 (BioGRID) [PMID 21832049]; GATD1 (BioGRID) [PMID 21832049]; GATD3 (BioGRID) [PMID 21832049]; GBA2 (BioGRID) [PMID 21832049]; GCC1 (BioGRID) [PMID 21832049].
APP interacts with GCN1 (IntAct) [PMID 30664241]; GDF11 (IntAct/BioGRID) [PMID 28514442, 33961781]; GEMIN8 (BioGRID) [PMID 21832049]; GFAP (IntAct/BioGRID/HPRD) [PMID 16049941, 21832049]; GGA1 (IntAct/BioGRID) [PMID 17151287, 32814053]; GGA2 (BioGRID) [PMID 21832049]; GGCT (BioGRID) [PMID 21832049]; GIMAP4 (BioGRID) [PMID 21244100, 21832049]; GIMAP5 (BioGRID) [PMID 21832049]; GIMAP6 (BioGRID) [PMID 21832049]; GIMAP8 (BioGRID) [PMID 21832049]; GJB1 (BioGRID) [PMID 21832049]; GLB1L (BioGRID) [PMID 21832049]; GLOD4 (BioGRID) [PMID 21832049]; GLRB (BioGRID) [PMID 21244100]; GLRX5 (BioGRID) [PMID 21832049]; GNA12 (BioGRID) [PMID 21832049]; GNA15 (BioGRID) [PMID 21832049]; GNAO1 (IntAct) [PMID 23761911]; GNAT2 (BioGRID) [PMID 21832049]; GNAZ (BioGRID) [PMID 21832049]; GNB5 (BioGRID) [PMID 21832049]; GNL2 (BioGRID) [PMID 21244100, 21832049]; GNLY (BioGRID) [PMID 21832049]; GNPTAB (BioGRID) [PMID 21832049].
APP interacts with GNRH2 (BioGRID) [PMID 21832049]; GOLGA4 (BioGRID) [PMID 21832049]; GOLM2 (BioGRID) [PMID 21832049]; GORAB (BioGRID) [PMID 21832049]; GORASP2 (BioGRID) [PMID 21832049]; GOSR1 (BioGRID) [PMID 21832049]; GOSR2 (BioGRID) [PMID 21832049]; GP1BA (BioGRID) [PMID 28943410]; GPAM (BioGRID) [PMID 21244100, 21832049]; GPANK1 (BioGRID) [PMID 21244100, 21832049]; GPATCH1 (BioGRID) [PMID 21832049]; GPATCH2L (BioGRID) [PMID 21244100]; GPC1 (HPRD) [PMID 15084524]; GPKOW (BioGRID) [PMID 21832049]; GPN2 (BioGRID) [PMID 21832049]; GPR12 (BioGRID) [PMID 21832049]; GPR137B (IntAct/BioGRID) [PMID 26960425]; GPR15 (BioGRID) [PMID 21244100]; GPR3 (IntAct) [PMID 24069330]; GPR61 (BioGRID) [PMID 21832049]; GPR78 (BioGRID) [PMID 21832049]; GPRASP3 (BioGRID) [PMID 21832049]; GPT2 (BioGRID) [PMID 21832049]; GRAMD1C (BioGRID) [PMID 21244100]; GRAMD4 (BioGRID) [PMID 21832049].
APP interacts with GRB10 (BioGRID) [PMID 21832049]; GRB2 (IntAct/HPRD) [PMID 12485888]; GRHL2 (BioGRID) [PMID 21832049]; GRIN1 (IntAct/BioGRID) [PMID 19811606, 23621516, 32814053]; GRIN2A (BioGRID) [PMID 19811606, 23621516]; GRIN2B (BioGRID) [PMID 19811606, 23621516]; GRK2 (IntAct) [PMID 32814053]; GRK6 (IntAct) [PMID 32814053]; GRM5 (BioGRID) [PMID 30214040]; GSAP (IntAct/DIP/BioGRID) [PMID 20811458, 25555914]; GSDMB (BioGRID) [PMID 21832049]; GSK3A (IntAct) [PMID 16446437]; GSK3B (IntAct/BioGRID/HPRD) [PMID 8764598, 21832049, 22613765, 32814053]; GSN (BioGRID/HPRD) [PMID 10329371]; GSPT2 (BioGRID) [PMID 21832049]; GSTA1 (BioGRID) [PMID 21832049]; GSTA3 (BioGRID) [PMID 21832049]; GSTM4 (IntAct) [PMID 32814053]; GSTO1 (BioGRID) [PMID 21832049]; GTDC1 (BioGRID) [PMID 21244100, 21832049]; GTF2B (IntAct) [PMID 32814053]; GTF2E1 (BioGRID) [PMID 21832049]; GTF2E2 (BioGRID) [PMID 21244100, 21832049]; GTF2F2 (IntAct) [PMID 20195357]; GTF3A (IntAct) [PMID 31413325, 35914814].
APP interacts with GTF3C3 (IntAct) [PMID 32814053]; GTF3C6 (BioGRID) [PMID 21832049]; GTPBP1 (BioGRID) [PMID 21244100, 21832049]; GTPBP8 (BioGRID) [PMID 21832049]; GUCD1 (BioGRID) [PMID 21832049]; GUCY1B1 (BioGRID) [PMID 21832049]; GXYLT1 (BioGRID) [PMID 33961781]; GYG2 (BioGRID) [PMID 21832049]; GYS1 (BioGRID) [PMID 21832049]; H1-0 (BioGRID) [PMID 21832049]; H1-1 (BioGRID) [PMID 16854430]; H1-2 (BioGRID) [PMID 16854430]; H2AC18 (BioGRID) [PMID 21244100, 21832049]; H2AC19 (BioGRID) [PMID 21244100, 21832049]; H2AC20 (BioGRID) [PMID 21244100]; H2AC21 (BioGRID) [PMID 21244100, 21832049]; H2AZ2 (BioGRID) [PMID 21832049]; H2BC1 (BioGRID) [PMID 21832049]; H2BC14 (BioGRID) [PMID 21244100, 21832049]; H2BC3 (BioGRID) [PMID 21832049]; H4C1 (BioGRID) [PMID 21832049]; H4C11 (BioGRID) [PMID 21832049]; H4C12 (BioGRID) [PMID 21832049]; H4C13 (BioGRID) [PMID 21832049]; H4C14 (BioGRID) [PMID 21832049].
APP interacts with H4C15 (BioGRID) [PMID 21832049]; H4C16 (BioGRID) [PMID 21832049]; H4C2 (BioGRID) [PMID 21832049]; H4C3 (BioGRID) [PMID 21832049]; H4C4 (BioGRID) [PMID 21832049]; H4C5 (BioGRID) [PMID 21832049]; H4C6 (BioGRID) [PMID 21832049]; H4C8 (BioGRID) [PMID 21832049]; H4C9 (BioGRID) [PMID 21832049]; HADH (BioGRID) [PMID 21832049]; HADHA (IntAct) [PMID 30664241]; HADHB (IntAct/HPRD) [PMID 11430884, 30664241]; HAGH (BioGRID) [PMID 21832049]; HAPLN1 (BioGRID) [PMID 21832049]; HASPIN (IntAct/BioGRID) [PMID 28514442, 33961781]; HAUS6 (BioGRID) [PMID 21244100, 21832049]; HAUS8 (BioGRID) [PMID 21832049]; HAVCR2 (BioGRID) [PMID 21832049]; HBD (BioGRID) [PMID 21832049]; HBEGF (BioGRID) [PMID 33009641]; HBG1 (BioGRID) [PMID 21832049]; HBG2 (BioGRID) [PMID 21832049]; HBS1L (BioGRID) [PMID 21832049]; HBZ (BioGRID) [PMID 21832049]; HCFC1R1 (BioGRID) [PMID 21832049].
APP interacts with HCK (BioGRID) [PMID 21832049]; HCP5 (BioGRID) [PMID 21832049]; HDAC4 (BioGRID) [PMID 21244100, 21832049]; HDDC3 (BioGRID) [PMID 21832049]; HDGF (BioGRID) [PMID 21244100]; HELLS (BioGRID) [PMID 21832049]; HERC2P9 (BioGRID) [PMID 21832049]; HERPUD1 (BioGRID) [PMID 21832049]; HESX1 (BIND); HEYL (BioGRID) [PMID 21832049]; HGS (BioGRID) [PMID 19019082, 21244100, 21832049]; HIC2 (BioGRID) [PMID 21832049]; HIGD2A (BioGRID) [PMID 21832049]; HIKESHI (BioGRID) [PMID 21832049]; HINT2 (BioGRID) [PMID 21832049]; HINT3 (BioGRID) [PMID 21832049]; HIRIP3 (BioGRID) [PMID 21832049]; HK1 (BioGRID) [PMID 21244100, 21832049]; HMBOX1 (BioGRID) [PMID 21832049]; HMBS (BioGRID) [PMID 21832049]; HMCES (BioGRID) [PMID 21244100, 21832049]; HMG20B (BioGRID) [PMID 21832049]; HMGA1 (BioGRID) [PMID 21244100]; HMGB1 (IntAct) [PMID 32814053]; HMGB2 (BioGRID) [PMID 21832049].
APP interacts with HMGB4 (BioGRID) [PMID 21244100, 21832049]; HMGCS2 (BioGRID) [PMID 21832049]; HMOX2 (IntAct/HPRD) [PMID 12057765, 32814053]; HNRNPA1 (BioGRID) [PMID 21832049]; HNRNPH1 (BioGRID) [PMID 26760575]; HNRNPL (BioGRID) [PMID 28611215]; HOMER2 (IntAct/BioGRID/HPRD) [PMID 18387811, 21832049]; HOMER3 (IntAct/BioGRID/HPRD) [PMID 18387811, 21832049]; HOOK1 (IntAct) [PMID 32814053]; HOXB7 (BioGRID) [PMID 21832049]; HOXC4 (BioGRID) [PMID 21244100]; HOXC6 (BioGRID) [PMID 21832049]; HP1BP3 (BioGRID) [PMID 21244100, 21832049]; HPGD (BioGRID) [PMID 21832049]; HRAS (IntAct) [PMID 30194290]; HS2ST1 (IntAct/BioGRID) [PMID 28514442]; HS3ST1 (BioGRID) [PMID 21832049]; HSCB (IntAct/BioGRID) [PMID 28380382]; HSD17B10 (IntAct/BioGRID/HPRD) [PMID 9338779, 15087549, 32814053]; HSP90AA1 (IntAct/BioGRID/HPRD) [PMID 16049941, 17317785, 32814053]; HSP90B1 (IntAct) [PMID 32814053]; HSPA13 (IntAct/BioGRID) [PMID 33957083, 35914814]; HSPA2 (BioGRID) [PMID 21832049]; HSPA4 (BioGRID) [PMID 17317785]; HSPA5 (IntAct/BioGRID) [PMID 30664241, 32814053, 33957083, 33961781].
APP interacts with HSPA8 (IntAct/BioGRID/HPRD) [PMID 9920821, 16049941, 21150129, 32814053]; HSPA9 (BioGRID) [PMID 21832049]; HSPB1 (IntAct) [PMID 30664241, 32814053]; HSPB2 (IntAct) [PMID 32814053]; HSPB7 (BioGRID) [PMID 21832049]; HSPBP1 (BioGRID) [PMID 21832049]; HSPD1 (IntAct/BioGRID) [PMID 17317785, 21832049, 32814053]; HSPG2 (HPRD) [PMID 9136074]; HTRA2 (BIND/HPRD) [PMID 15036614]; HTT (IntAct) [PMID 32814053]; HYAL2 (IntAct) [PMID 32814053]; HYCC2 (BioGRID) [PMID 21832049]; HYPK (BioGRID) [PMID 21832049, 27067261]; IARS1 (BioGRID) [PMID 21832049]; IARS2 (BioGRID) [PMID 21832049]; ICAM3 (BioGRID) [PMID 21832049]; ICAM5 (IntAct) [PMID 32814053]; IDE (IntAct/HPRD) [PMID 9830016, 32814053]; IDO1 (BioGRID) [PMID 21832049]; IER3 (BioGRID) [PMID 21244100, 21832049]; IFI16 (BioGRID) [PMID 21832049]; IFI6 (BioGRID) [PMID 21832049]; IFIH1 (BioGRID) [PMID 21832049]; IFIT3 (IntAct/BioGRID) [PMID 21163940]; IFITM1 (BioGRID) [PMID 34709727].
APP interacts with IFITM3 (BioGRID) [PMID 34709727]; IFNA16 (BioGRID) [PMID 21832049]; IFNA5 (BioGRID) [PMID 21832049]; IFNA8 (BioGRID) [PMID 21832049]; IFNW1 (BioGRID) [PMID 21832049]; IFRD2 (BioGRID) [PMID 21832049]; IFT81 (BioGRID) [PMID 21832049]; IGBP1 (BioGRID) [PMID 21832049]; IGF1R (BioGRID) [PMID 21832049]; IGHM (BioGRID) [PMID 21832049]; IGSF10 (BioGRID) [PMID 21832049]; IGSF6 (BioGRID) [PMID 21832049]; IK (BioGRID) [PMID 21832049]; IKBIP (BioGRID) [PMID 21832049]; IL15 (BioGRID) [PMID 21832049]; IL17C (BioGRID) [PMID 21832049]; IL18RAP (BioGRID) [PMID 21244100, 21832049]; IL1B (BioGRID) [PMID 21832049]; IL1RL1 (BioGRID) [PMID 21832049]; IL20RB (IntAct/BioGRID) [PMID 28514442, 33961781]; IL26 (BioGRID) [PMID 21832049]; IL7 (BioGRID) [PMID 21832049]; ILRUN (BioGRID) [PMID 21832049]; IMMT (IntAct) [PMID 30664241]; IMP4 (BioGRID) [PMID 21244100, 21832049].
APP interacts with INA (IntAct) [PMID 32814053]; ING2 (BioGRID) [PMID 21244100, 21832049]; ING3 (BioGRID) [PMID 21832049]; INHBE (IntAct/BioGRID) [PMID 28514442, 33961781]; INIP (BioGRID) [PMID 21832049]; INKA1 (BioGRID) [PMID 21832049]; INKA2 (BioGRID) [PMID 21832049]; INPP5B (BioGRID) [PMID 21832049]; INS (BioGRID) [PMID 21832049]; INSIG1 (BioGRID) [PMID 32322062]; INTS12 (BioGRID) [PMID 21832049]; INTS3 (BioGRID) [PMID 21832049]; IPO4 (BioGRID) [PMID 21832049]; IPO7 (IntAct) [PMID 30664241]; IPO9 (BioGRID) [PMID 21832049]; IQCH (BioGRID) [PMID 21244100, 21832049]; IQSEC1 (IntAct) [PMID 32814053]; IREB2 (BioGRID) [PMID 21832049]; IRF2 (BioGRID) [PMID 21832049]; IRGC (BioGRID) [PMID 21832049]; IRS1 (BioGRID) [PMID 21832049]; ISL1 (BioGRID) [PMID 21832049]; ISOC2 (BioGRID) [PMID 21832049]; ITGA2 (BioGRID) [PMID 27221710]; ITGA2B (BioGRID) [PMID 27221710].
APP interacts with ITGA6 (BioGRID) [PMID 21832049]; ITGAD (BioGRID) [PMID 33961781]; ITGAM (BioGRID) [PMID 23134465]; ITGB1 (IntAct/BioGRID) [PMID 32814053, 35831314]; ITGB1BP1 (BioGRID) [PMID 21832049]; ITGB3 (IntAct/BioGRID) [PMID 12606711, 27221710]; ITGB3BP (BioGRID) [PMID 21832049]; ITGB7 (IntAct) [PMID 12606711]; ITM2A (IntAct) [PMID 15983050]; ITM2B (IntAct/HPRD) [PMID 16027166, 32814053]; ITM2C (IntAct) [PMID 30664241]; JAGN1 (IntAct/BioGRID) [PMID 21832049, 25959826]; JHY (BioGRID) [PMID 21832049]; JTB (BioGRID) [PMID 21832049]; JUN (IntAct/BioGRID) [PMID 20195357, 32814053]; JUND (IntAct) [PMID 32814053]; KANSL2 (BioGRID) [PMID 21832049]; KAT5 (IntAct/BioGRID/HPRD) [PMID 12032152, 14699153, 15044485, 15331662, 16223726, 21832049 and 1 more]; KAT6A (BioGRID) [PMID 21832049]; KAT7 (BioGRID) [PMID 21832049]; KATNA1 (BioGRID) [PMID 21244100]; KCNAB1 (BIND/BioGRID) [PMID 21244100, 21832049]; KCNAB2 (IntAct) [PMID 32814053]; KCNAB3 (BioGRID) [PMID 21832049]; KCNE5 (BioGRID) [PMID 21832049].
APP interacts with KCNIP3 (IntAct) [PMID 32814053]; KCNIP4 (BioGRID) [PMID 21832049]; KCNJ10 (BioGRID) [PMID 21832049]; KCNJ5-AS1 (BioGRID) [PMID 21832049]; KCNK5 (BioGRID) [PMID 21244100, 21832049]; KCNMB2 (BioGRID) [PMID 21832049]; KCNN3 (BioGRID) [PMID 21244100, 21832049]; KCTD16 (IntAct/BioGRID) [PMID 26960425]; KCTD18 (BioGRID) [PMID 21244100, 21832049]; KDELR2 (IntAct/BioGRID) [PMID 25959826]; KDR (BioGRID) [PMID 19818105]; KEAP1 (IntAct/BioGRID) [PMID 28514442, 33961781]; KIAA0319 (IntAct/BioGRID) [PMID 26960425]; KIAA0513 (BioGRID) [PMID 21832049]; KIAA0825 (BioGRID) [PMID 21832049]; KIAA0930 (BioGRID) [PMID 21832049]; KIAA1143 (BioGRID) [PMID 21832049]; KIAA1191 (BioGRID) [PMID 21832049]; KIDINS220 (IntAct) [PMID 30664241]; KIF1B (IntAct/BioGRID) [PMID 16301330, 32814053]; KIF2C (BioGRID) [PMID 21244100, 21832049]; KIF3A (BioGRID) [PMID 21244100, 21832049]; KIF3B (BioGRID) [PMID 21244100, 21832049]; KIF4A (BioGRID) [PMID 21832049]; KIFC1 (BioGRID) [PMID 21832049].
APP interacts with KIFC3 (BioGRID) [PMID 21832049]; KIR2DL3 (BioGRID) [PMID 21832049]; KISS1 (BioGRID) [PMID 21832049]; KLC1 (IntAct/BioGRID/HPRD) [PMID 11144355, 12893827, 16301330, 32814053]; KLC2 (BioGRID) [PMID 21244100, 21832049]; KLC4 (BioGRID) [PMID 21244100, 21832049]; KLF11 (IntAct) [PMID 32814053]; KLF12 (BioGRID) [PMID 21244100, 21832049]; KLF4 (BioGRID) [PMID 21832049]; KLF6 (BioGRID) [PMID 21832049]; KLF7 (BioGRID) [PMID 21832049]; KLF8 (BioGRID) [PMID 21832049]; KLHL32 (BioGRID) [PMID 21832049]; KLK2 (BioGRID) [PMID 21832049]; KLK6 (IntAct) [PMID 12878203, 32814053]; KLK7 (BioGRID) [PMID 21832049]; KLK9 (BioGRID) [PMID 21832049]; KNG1 (HPRD) [PMID 12090937]; KPNA2 (BioGRID) [PMID 21832049]; KPNA4 (BioGRID) [PMID 21832049]; KPTN (BioGRID) [PMID 21832049]; KRAS (IntAct/BioGRID) [PMID 21832049, 30194290, 32814053]; KRBOX5 (BioGRID) [PMID 21832049]; KRT36 (BioGRID) [PMID 21832049]; KRTAP10-7 (BioGRID) [PMID 21832049].
APP interacts with KRTAP9-2 (IntAct) [PMID 32814053]; KRTCAP2 (BioGRID) [PMID 21832049]; KYAT1 (BioGRID) [PMID 21832049]; L3MBTL4 (BioGRID) [PMID 21832049]; LACRT (BioGRID) [PMID 21832049]; LACTB (BioGRID) [PMID 31536960]; LAD1 (BioGRID) [PMID 21832049]; LAIR1 (BioGRID) [PMID 21832049]; LAMA1 (HPRD) [PMID 9136074]; LAMA4 (IntAct) [PMID 32814053]; LAMC1 (BioGRID) [PMID 21244100, 21832049]; LAMP1 (IntAct) [PMID 20646067]; LANCL2 (BioGRID) [PMID 21832049]; LAP3 (BioGRID) [PMID 21832049]; LARP1B (BioGRID) [PMID 21832049]; LARP4 (BioGRID) [PMID 21832049]; LARP6 (BioGRID) [PMID 21832049]; LARP7 (BioGRID) [PMID 21832049]; LATS1 (BioGRID) [PMID 21832049]; LCA5L (IntAct) [PMID 32814053]; LCP2 (BioGRID) [PMID 21832049]; LDHAL6B (IntAct) [PMID 32814053]; LDLRAP1 (IntAct/HPRD) [PMID 12805363, 31413325, 35914814]; LENG1 (BioGRID) [PMID 21832049]; LETM2 (BioGRID) [PMID 21832049].
APP interacts with LETMD1 (BioGRID) [PMID 21832049]; LFNG (BioGRID) [PMID 21832049]; LGALS2 (BioGRID) [PMID 21832049]; LGALS3 (BioGRID) [PMID 21832049]; LGALS3BP (BioGRID) [PMID 31996371]; LGR5 (IntAct) [PMID 30664241]; LIG3 (BioGRID) [PMID 21832049]; LIMA1 (BioGRID) [PMID 21832049]; LIMCH1 (BioGRID) [PMID 21832049]; LIMD1 (BioGRID) [PMID 21832049]; LIMK1 (BioGRID) [PMID 21832049]; LIMS2 (BioGRID) [PMID 21832049]; LIN7A (BioGRID) [PMID 21832049]; LINC00663 (BioGRID) [PMID 21832049]; LINGO1 (IntAct) [PMID 22133804, 32814053]; LINGO2 (BioGRID) [PMID 21832049]; LIPT1 (BioGRID) [PMID 21832049]; LLPH (BioGRID) [PMID 21244100, 21832049]; LMAN1 (BioGRID) [PMID 21832049]; LMBR1L (BioGRID) [PMID 31073040]; LMCD1 (BioGRID) [PMID 21832049]; LMF2 (BioGRID) [PMID 21244100]; LMNTD1 (BioGRID) [PMID 21832049]; LMX1B (BioGRID) [PMID 21244100, 21832049]; LNX1 (BioGRID) [PMID 21244100, 21832049].
APP interacts with LPAR3 (BioGRID) [PMID 21832049]; LPL (BioGRID) [PMID 21832049]; LRP1 (IntAct/BioGRID/HPRD) [PMID 12212791, 19251705, 21968187, 32814053]; LRP1B (IntAct/BioGRID/HPRD) [PMID 15126508, 32814053]; LRP2 (BioGRID) [PMID 9228033]; LRP8 (BioGRID) [PMID 17428983]; LRPAP1 (IntAct) [PMID 32814053]; LRPPRC (IntAct/BioGRID) [PMID 25959826, 31536960]; LRRC1 (BioGRID) [PMID 21832049]; LRRC42 (BioGRID) [PMID 21832049]; LRRC59 (BioGRID) [PMID 21832049, 31536960, 34079125]; LRRC66 (IntAct/BioGRID) [PMID 26960425]; LRRC8D (BioGRID) [PMID 21244100, 21832049]; LRRK2 (BioGRID) [PMID 28720718]; LSM6 (BioGRID) [PMID 21832049]; LSMEM1 (BioGRID) [PMID 21832049]; LSMEM2 (BioGRID) [PMID 21832049]; LSS (IntAct) [PMID 26045787]; LTF (BIND); LTV1 (BioGRID) [PMID 21244100]; LUC7L2 (BioGRID) [PMID 21832049]; LURAP1L (BioGRID) [PMID 21832049]; LY86 (BioGRID) [PMID 21832049, 33961781]; LYN (IntAct) [PMID 32814053]; LYPD4 (BioGRID) [PMID 33961781].
APP interacts with LYPLA2 (BioGRID) [PMID 21832049]; LYRM7 (BioGRID) [PMID 21832049]; MAB21L2 (BioGRID) [PMID 21832049]; MACROH2A1 (BioGRID) [PMID 21832049]; MAD2L1 (BioGRID) [PMID 21832049]; MAG (BioGRID) [PMID 21832049]; MAGEA4 (BioGRID) [PMID 21832049]; MAGEH1 (BioGRID) [PMID 21832049]; MAIP1 (BioGRID) [PMID 21832049]; MAK (BioGRID) [PMID 21244100, 21832049]; MANF (BIND); MAP1LC3A (BioGRID) [PMID 21832049, 25126727]; MAP1LC3B (IntAct/BioGRID) [PMID 25126727, 32814053]; MAP2 (BioGRID) [PMID 21832049]; MAP2K2 (IntAct) [PMID 32814053]; MAP2K3 (BioGRID) [PMID 21832049]; MAP2K4 (BioGRID) [PMID 21832049]; MAP2K6 (BioGRID) [PMID 17719230]; MAP3K11 (BioGRID) [PMID 12917434]; MAP3K5 (IntAct/BioGRID/HPRD) [PMID 16049941, 17719230, 25241761]; MAP7 (IntAct/BioGRID) [PMID 28514442]; MAP7D1 (IntAct/BioGRID) [PMID 28514442, 33961781]; MAPK1 (IntAct) [PMID 32814053]; MAPK10 (BioGRID) [PMID 21832049]; MAPK11 (BioGRID) [PMID 21832049].
APP interacts with MAPK12 (IntAct) [PMID 32814053]; MAPK13 (BioGRID) [PMID 21832049]; MAPK7 (BioGRID) [PMID 21244100, 21832049]; MAPK8 (BioGRID) [PMID 12917434, 21832049]; MAPK8IP1 (BIND/IntAct/BioGRID/HPRD) [PMID 11517249, 11724784, 12893827, 12917434, 16301330, 17719230 and 3 more]; MAPK8IP2 (BioGRID/HPRD) [PMID 12893827, 16301330, 17719230]; MAPKAPK3 (BIND/BioGRID) [PMID 21832049]; MAPRE1 (BioGRID) [PMID 20205790, 21832049]; MAPRE2 (BioGRID) [PMID 21832049]; MAPT (IntAct/BioGRID) [PMID 11943163, 16446437, 21958963, 32814053, 35063084]; MARCHF10 (BioGRID) [PMID 21832049]; MARCHF3 (BioGRID) [PMID 21832049]; MARK1 (IntAct) [PMID 32814053]; MARK4 (IntAct) [PMID 32814053]; MARS2 (BioGRID) [PMID 21832049]; MAST1 (IntAct/BioGRID) [PMID 21163940]; MAST2 (BioGRID) [PMID 21832049]; MAT1A (IntAct) [PMID 32814053]; MAT2B (BioGRID) [PMID 21832049]; MB (BioGRID) [PMID 21832049]; MBD1 (BioGRID) [PMID 21832049]; MBD4 (IntAct) [PMID 31413325, 35914814]; MBNL1 (BioGRID) [PMID 21832049]; MBP (IntAct/HPRD) [PMID 16049941, 32814053]; MCC (BioGRID) [PMID 21832049].
APP interacts with MCEE (BioGRID) [PMID 21832049]; MCFD2 (BioGRID) [PMID 21832049]; MCM10 (IntAct/BioGRID) [PMID 21832049, 28514442, 33961781]; MCM2 (BioGRID) [PMID 21832049]; MCM5 (BioGRID) [PMID 21832049]; MCM7 (BioGRID) [PMID 21244100, 21832049]; MCTP2 (BioGRID) [PMID 21832049]; MDM2 (IntAct/BioGRID) [PMID 20195357]; MDM4 (BioGRID) [PMID 21832049]; MECOM (IntAct/BioGRID) [PMID 8887653, 9045663, 11085987]; MED11 (BioGRID) [PMID 21832049]; MED12 (IntAct) [PMID 21293490]; MED19 (BioGRID) [PMID 21832049]; MED24 (BioGRID) [PMID 21832049]; MED30 (BioGRID) [PMID 21832049]; MED4 (IntAct) [PMID 21293490]; MED8 (BioGRID) [PMID 21832049]; MED9 (BioGRID) [PMID 21832049]; MEF2D (BioGRID) [PMID 21832049]; MEIS2 (BioGRID) [PMID 21832049]; MEOX1 (BioGRID) [PMID 21832049]; MEP1B (IntAct) [PMID 21646356]; MESD (BioGRID) [PMID 21832049]; MEST (BioGRID) [PMID 21832049]; MET (IntAct/BioGRID) [PMID 35384245].
APP interacts with METAP2 (BioGRID) [PMID 21832049]; METTL16 (BioGRID) [PMID 21832049]; METTL25 (BioGRID) [PMID 21832049]; METTL2B (BioGRID) [PMID 21832049]; METTL6 (BioGRID) [PMID 21244100, 21832049]; METTL8 (BioGRID) [PMID 21832049]; MFSD13A (BioGRID) [PMID 21832049]; MGARP (IntAct) [PMID 32814053]; MGST3 (IntAct/BioGRID) [PMID 25959826]; MICAL2 (IntAct) [PMID 32814053]; MICU1 (BioGRID) [PMID 21832049]; MIER1 (BioGRID) [PMID 21832049]; MITF (BioGRID) [PMID 21832049]; MKKS (BioGRID) [PMID 21832049]; MKNK1 (BioGRID) [PMID 21832049]; MKRN2 (BIND/BioGRID) [PMID 32460013]; MLH1 (BIND); MLLT3 (BioGRID) [PMID 21832049]; MLLT6 (BioGRID) [PMID 21832049]; MLX (BioGRID) [PMID 21832049]; MME (BIND/IntAct) [PMID 32814053]; MMGT1 (BioGRID) [PMID 21832049]; MMP12 (BioGRID) [PMID 21832049]; MMP2 (IntAct) [PMID 32814053]; MND1 (BioGRID) [PMID 21832049].